Organism: Gallus gallus
Source: Gene Ontology annotations
Aspect: biological process
Evidence codes: IEA electronic annotation

Genes annotated directly (1):
- TCF25 (transcription factor 25): involved in, IEA

GO term: regulation of protein K48-linked ubiquitination
Any process that modulates the rate, frequency or extent of protein K-48-linked ubiquitination, a protein ubiquitination process in which a polymer of ubiquitin, formed by linkages between lysine residues at position 48 of the ubiquitin monomers, is added to a protein. K48-linked ubiquitination targets the substrate protein for degradation.
Identifier: GO:0061945
Parent terms: is a regulation of protein polyubiquitination
Regulates: regulates protein K48-linked ubiquitination
